# Lymphocytic Myocarditis

Organism: Homo sapiens
Source: Rat Genome Database disease ontology annotations
Evidence codes: IEP expression pattern

Genes annotated directly (2):
- VCAM1 (vascular cell adhesion molecule 1): IEP PMID:9205546
- ICAM1 (intercellular adhesion molecule 1): IEP PMID:9205546

Identifier: DOID:9009185
Parent terms: is a myocarditis
